Organism: Rattus norvegicus
Source: Gene Ontology annotations
Aspect: biological process
Evidence codes: IBA biological aspect of ancestor

Genes annotated directly (1):
- Scart1 (scavenger receptor family member expressed on T-cells 1): involved in, IBA

GO term: gamma-delta T cell lineage commitment
The process in which a pro-T cell becomes committed to becoming a gamma-delta T cell.
Identifier: GO:0002365
Synonyms: gamma-delta T lymphocyte lineage commitment; gamma-delta T-cell lineage commitment; gamma-delta T-lymphocyte lineage commitment
Parent terms: is a T cell lineage commitment; part of gamma-delta T cell differentiation
